# FOSB (FosB proto-oncogene, AP-1 transcription factor subunit)

Organism: Homo sapiens
Source: ChEA3 tissue library, adipose
Content: genes co-expressed with the factor in samples of this tissue

Co-expressed genes (300):
ZFP36, KLF4, PPP1R15A, JUNB, NFKBIZ, JUN, DUSP1, EGR1, CSRNP1, NR4A1, SOCS3, FOS, PPP1R15B, ADAMTS4, PLSCR2, NR4A2, SLC25A25, IER2, PLK3, UBE2CP3, SLC2A3, MCL1, TRIB1, MARK2P8, ADAMTS1,
RPS16P5, MYC, EGR3, RP11-16E23.4, KDM6B, NR4A3, HIVEP1, ZNF460, BHLHE40, SIK1, ARID5A, FOSL2, GPRC5A, ETF1P2, ATF3, RPL3P6, C11orf96, SEMA4A, GADD45B, RP11-631M6.3, RFX2, RP11-254B13.4, CXCL2, DLC1, LETM2,
CHD1, RGPD5, PNRC1, C11orf91, NFATC2, SERTAD1, ARID5B, JMJD1C, BANF1P1, SELE, RPS20P22, SBNO2, SPATA31G1, SGK1, RP11-384A12.1, MIDN, PIM1, USP36, UBR4, CNKSR3, PDCD1, TSC22D2, PPRC1, RP11-43D4.2, RP11-86K22.1,
RP11-293A21.2, RRP12, RP11-117N2.2, ADAMTS9, FABP2, EGR2, ZNF331, ETS2, EIF4EP1, SOD2, DPRXP1, TVP23CP1, PEBP1P3, FCAR, RP11-484L7.2, RP5-916O11.3, DUSP2, NFATC1, LONRF3, CRISPLD2, TREH, RP11-571F15.2, ITPR1, CTD-2036J7.1, AP004290.1,
RPL12P31, RP11-486B10.4, PER2, HBEGF, RP11-397P13.6, CAP2P1, ACSM6, CEMIP2, KLF6, HIVEP2, ANKLE2, PRELID1P3, DYNLT4, RP11-391L3.5, CH507-42P11.8, CTC-232P5.4, RP11-142L1.3, RLIMP1, AC009060.1, ARHGAP26, ELL, SLC10A1, THBD, AC096921.2, AL136097.1,
AC010240.2, AC002543.2, MAP3K8, RP11-274J7.3, TMEM14EP, C3orf36, SLFNL1, ZNF407, GATA6, CHSY1, ITPRIP, SLC25A44, C2CD4B, RP11-392A14.9, CCNJP2, RP11-462D18.2, MACF1, VPS13D, AGO3, RP11-536C10.3, PDCL3P5, REL, IGHV4-28, AC079807.3, PLCG2,
TEDC1, NLRP3, ALDH7A1P2, PGAP1, AKNA, RELL1, RP1-47A17.1, RP11-342F17.1, IGHV4-61, CH17-60O17.5, JUND, RP11-380G5.3, CTD-2381F24.1, NFKBID, BTBD18, BLZF2P, FDPSP3, SMG1P3, RHOB, AKAP13, RANBP2, VPS13B, RP11-456P18.2, AC109344.1, HUWE1,
TRA2B, HECTD4, RDH16, RP11-453N18.1, TRRAP, FAT4, ARL5B, BTG2, AC073410.1, CH25H, KCNK6, ATP5PDP4, CCDC141, OR52N1, SUMO2P8, ATP6V0E1P1, NFASC, KCNE4, SMG1P1, IGHA2, PATE4, MAP3K14, AC141272.1, ALMS1, TBX20,
RPL4P6, BACH1, ATXN1, LMNA, IGKV1-33, RP11-216N14.7, CDH19, RP11-271C24.3, FER1L4, OSM, RPS20P15, IRF1, SOX17, VNN3P, SKIL, PDE4B, AC005105.2, ATP11A, CCDC144BP, ZNF609, ZNF394, KLF2, FBXW4P1, NF1, TP53BP2,
NAMPT, FCRL5, CCDC144A, IGHG2, PTPRS, GPRC5D, CYSLTR2, IGF1R, GOLGA2P4, MAPK6P3, JMJD6, KMT2C, RP11-739N20.3, RP11-9J18.1, RP11-320P11.1, TNS4, TCAF2, GSTM3P2, IL1RAP, ZBTB43, CREBBP, SEC16A, SHISA9, CHD6, AC073333.1,
KAT6A, RP11-288K12.1, CCDC85C, CFL1P1, ERN1, CTD-2024I7.1, BCOR, PPP1R26P1, RPL21P23, HERC2, AFF4, RP1-76C18.1, RP11-44D5.1, RP11-745A24.1, IGHV4-55, IGLV3-21, ORAI2, RYR2, RBPMSLP, SPEN, RP1-168P16.3, TIPARP, ZNF814, IGHG1, PCSK7,
NDUFA3P2, RP11-415I12.2, RPL6P12, KMT2A, CHP2, DUSP5, LRP1, KMT2D, LPP, AF196972.3, ATAD2B, ANKRD17, HES1, CEBPD, IL4R, SCART1, CBLB, TPH2, DOT1L, KCNJ14, C2CD3, RP11-188C12.2, ASTL, IGKV3-15, CH17-212P11.5
